# MP_ABSENT_HEAD_FOLD

Organism: Mus musculus
Source: MSigDB 2026.2.Mm, Mammalian Phenotype Ontology

inability to form the crescent-shaped, ventrally located fold of the embryonic disc at the future cephalic end of the developing embryo; the head fold constitutes the first body fold, and initiates brain, foregut and heart development

Members (50):
Bcs1l, Casc3, Elof1, Tpk1, Borcs6, Mrpl22, Cenpo, Taf13, Rab11a, Wdr25, 2310011J03Rik, Ccdc59, Pkm, Fastkd5, Hlcs, Mrpl3, Clpx, Mrps22, Ndufs8, Trit1, Mars2, Glrx3, Mrps18c, Sdhaf2, Actr8,
Mrpl44, Ylpm1, Hars2, Mtx2, Nodal, Ipo11, Nars2, Ndufa9, Isca1, Sptssa, Washc4, Ska2, Tomm70a, Dolk, Ap2s1, Strn3, Mob4, Ube2m, Smad2, Eipr1, B4gat1, Timm22, Ddx59, Mtpap, Ndufa11

Exact source: MP:0012724
